GO term: positive regulation of response to drug
Species: Rattus norvegicus
Database: Gene Ontology annotations
Description: Any process that activates or increases the frequency, rate or extent of response to drug.
Identifier: GO:2001025
Parent terms: is a positive regulation of response to stimulus; is a regulation of response to drug
Regulates: positively regulates response to xenobiotic stimulus
Child terms with annotated genes: positive regulation of cellular response to drug (1)
Aspect: biological process
Evidence codes: IDA direct assay; IMP mutant phenotype

Genes annotated directly (2):
- Abcb1a (ATP binding cassette subfamily B member 1A): involved in, IDA PMID:16545584; IMP PMID:22035293
- Ptpn5 (protein tyrosine phosphatase, non-receptor type 5): involved in, IMP PMID:19026408

Further genes annotated to more specific terms (1):
- Sufu (SUFU negative regulator of hedgehog signaling)
